endoribonuclease complex
Homo sapiens, Gene Ontology annotations

A protein complex which is capable of endoribonuclease activity.

Identifier: GO:1902555
Parent terms: is a endonuclease complex
Child terms with annotated genes: ribonuclease MRP complex (13); tRNA-intron endonuclease complex (5); ribonuclease P complex (18); RISC-loading complex (8); Las1 complex (1); rixosome complex (7); ribonuclease III complex (2); Ire1 complex (1)
Aspect: cellular component
Evidence codes: IDA direct assay; IEA electronic annotation; IPI physical interaction

Genes annotated directly (7):
- ELAC2 (elaC ribonuclease Z 2): part of, IDA PMID:39516281
- TSN (translin): part of, IPI PMID:21552258
- TRMT10C (tRNA methyltransferase 10C, mitochondrial RNase P subunit): part of, IDA PMID:39516281
- HSD17B10 (hydroxysteroid 17-beta dehydrogenase 10): part of, IDA PMID:39516281
- TSNAX (translin associated factor X): part of, IPI PMID:21552258
- RPP14 (ribonuclease P/MRP subunit p14): part of, IEA
- RPP21 (ribonuclease P subunit p21): part of, IEA

Further genes annotated to more specific terms (41):
- AGO1 (argonaute RISC component 1)
- AGO2 (argonaute RISC catalytic component 2)
- AGO3 (argonaute RISC catalytic component 3)
- AGO4 (argonaute RISC component 4)
- CLP1 (cleavage factor polyribonucleotide kinase subunit 1)
- DGCR8 (DGCR8 microprocessor complex subunit)
- DHX9 (DExH-box helicase 9)
- DICER1 (dicer 1, ribonuclease III)
- DROSHA (drosha ribonuclease III)
- ERN1 (endoplasmic reticulum to nucleus signaling 1)
- Homo sapiens (human) HSALNT0375532
- Homo sapiens (human) HSALNT0375533
- Homo sapiens (human) ncRNA
- Homo sapiens (human) ribonuclease P RNA component H1
- LAS1L (LAS1 like ribosome biogenesis factor)
- MDN1 (midasin AAA ATPase 1)
- NOL9 (nucleolar protein 9)
- PELP1 (proline, glutamate and leucine rich protein 1)
- POP1 (POP1 ribonuclease P/MRP subunit)
- POP4 (POP4 ribonuclease P/MRP subunit)
- POP5 (POP5 ribonuclease P/MRP subunit)
- POP7 (POP7 ribonuclease P/MRP subunit)
- PRKRA (protein activator of interferon induced protein kinase EIF2AK2)
- PRORP (protein only RNase P catalytic subunit)
- RMP24 (ribonuclease MRP subunit p24)
- RMP64 (ribonuclease MRP subunit p64)
- RMRP (RNA component of mitochondrial RNA processing endoribonuclease)
- RPP25 (ribonuclease P/MRP subunit p25)
- RPP25L (ribonuclease P/MRP subunit p25 like)
- RPP30 (ribonuclease P/MRP subunit p30)
- RPP38 (ribonuclease P/MRP subunit p38)
- RPP40 (ribonuclease P/MRP subunit p40)
- RPPH1 (ribonuclease P RNA component H1)
- SENP3 (SUMO specific peptidase 3)
- TARBP2 (TARBP2 subunit of RISC loading complex)
- TEX10 (testis expressed 10)
- TSEN15 (tRNA splicing endonuclease subunit 15)
- TSEN2 (tRNA splicing endonuclease subunit 2)
- TSEN34 (tRNA splicing endonuclease subunit 34)
- TSEN54 (tRNA splicing endonuclease subunit 54)
- WDR18 (WD repeat domain 18)
